jointly
Homo sapiens, Harmonizome dataset GeneRIF Biological Term Annotations

Set type: biological term
Association: gene-biological term associations from literature-supported statements describing functions of genes
Measurement: association by literature curation

Genes (93):
ABCB1, ABCC8, ACSM3, ACTR2, ACTR3, ADH1B, ADH1C, AGTR1, AKT1, APOBEC3F, AQP1, BCL6, BCOR, BRCA1, CACNA1C, CDKN2A, CHEK1, CHEK2, COMT, CRP, CYP17A1, CYP19A1, CYP2C9, DAZL, DIAPH3,
E2F1, E2F2, EGFR, ELAVL1, EPHX1, ERBB2, ERBB3, ERCC1, ERCC2, ESR2, ETS1, FASLG, G6PC2, GCK, GEN1, GNB3, HIF1A, HLA-B, HLA-DQB1, HLA-DRB5, HLA-G, HSD17B1, IFNAR1, IFNAR2, IGF1R,
IGHE, IL12A, IL12B, IL12RB1, IL4, ITGA9, KDR, MAOA, MC1R, MDM2, MIR130A, MIR203A, MIR205, MTHFR, MTNR1B, MYCN, NAT1, NAT2, NFKB1, NOS3, PARP1, PCLO, PDE5A, PNPLA3, PRCP,
RAD51B, RAD51C, SCN5A, TLR9, TNF, TP53, TP73, TSLP, TTK, VDR, VEGFA, VEGFD, VHL, WASF1, XBP1, XPC, XRCC3, ZNF350
